Organism: Xenopus laevis
Source: Gene Ontology annotations
Aspect: biological process
Evidence codes: IEA electronic annotation

Genes annotated directly (1):
- ppef1.L (protein phosphatase, EF-hand calcium binding domain 1 L homeolog): acts upstream of or within, IEA

Further genes annotated to more specific terms (2):
- tmem120a.L (transmembrane protein 120A L homeolog)
- grik2.S (glutamate receptor, ionotropic, kainate 2 S homeolog)

GO term: detection of stimulus involved in sensory perception
The series of events involved in sensory perception in which a sensory stimulus is received and converted into a molecular signal.
Identifier: GO:0050906
Synonyms: sensory detection of stimulus; sensory perception, sensory transduction of stimulus; sensory perception, stimulus detection; sensory transduction
Parent terms: is a detection of stimulus; part of sensory perception
Child terms with annotated genes: detection of temperature stimulus involved in sensory perception (1); detection of mechanical stimulus involved in sensory perception (1)
